Organism: Homo sapiens
Source: SignatureDB (Staudt laboratory)

Genes (126):
- ABLIM1
- ACBD3
- AKAP13
- ATG16L2
- ATRX
- B2M
- BBX
- TMEM260
- TRIR
- TRMT13
- CDK6
- CHD4
- CHD9
- CLK4
- CNNM3
- CSNK1G1
- CYCS
- DDX17
- DDX24
- DNAJB14
- DYRK2
- AGO2
- EML4
- ESF1
- FAM13A
- SINHCAF
- FBXL3
- GTF2A2
- HIPK1
- IFNGR1
- IGF1R
- IL7R
- INO80D
- IREB2
- ITPKB
- UFL1
- KHDC4
- DENND11
- KRAS
- EBLN3P
- LTN1
- LUC7L3
- LYST
- MALAT1
- MGA
- KMT2C
- NAA15
- NCOA3
- NEAT1
- NFAT5
- NFATC2IP
- NFKBIZ
- NKTR
- NR1D2
- NUCKS1
- NUFIP2
- TENT2
- PCBP2
- PIK3R1
- PKN2
- PLEKHA2
- PPIG
- PPP1R12A
- DESI2
- PRKCI
- PRPF40A
- PRRC2C
- PTPRC
- QSER1
- RAB14
- RAB18
- RABGAP1L
- RAP2A
- RASA2
- RBM25
- RBM39
- RNF115
- RNPC3
- RORA
- RSF1
- RYBP
- SART3
- SCAF11
- SECISBP2
- SECISBP2L
- SF1
- PNISR
- SH3BP5
- SLC25A36
- SMC5
- SNX27
- SPEN
- SRGAP2C
- SRPK2
- SRRM2
- SSH1
- STK4
- TAOK1
- TBL1X
- TCF25
- TDG
- TFAM
- TGS1
- TMED4
- TMED8
- TMEM106B
- TOX4
- TPR
- TRA2B
- TRAK2
- UBA6
- UBN1
- UBXN4
- UHMK1
- USP1
- VPS13B
- WASH3P
- NSD3
- WNK1
- YY1
- ZC3H15
- ZFP91
- ZMYM2
- ZNF124
- ZNF148
- ZNF567

Set: BLOOD MODULE 2 11 UNDETERMINED
